Organism: Macaca mulatta
Source: Gene Ontology annotations
Aspect: biological process
Evidence codes: IEA electronic annotation

Genes annotated directly: involved in, IEA (4):
- USP51 (ubiquitin specific peptidase 51)
- MRNIP (MRN complex interacting protein)
- SHLD1 (shieldin complex subunit 1)
- POT1 (protection of telomeres 1)

Further genes annotated to more specific terms (17):
WRAP53, PNKP, PARP3, PRKDC, AUNIP, MAD2L2, SMCHD1, KMT5C, KMT5B, CYREN, RIF1, HMGA2, ERCC6, LOC114678803, MRE11, SETMAR, HSF1

GO term: regulation of double-strand break repair via nonhomologous end joining
Any process that modulates the frequency, rate or extent of double-strand break repair via nonhomologous end joining.
Identifier: GO:2001032
Synonyms: regulation of NHEJ
Parent terms: is a regulation of double-strand break repair
Regulates: regulates double-strand break repair via nonhomologous end joining
Child terms with annotated genes: negative regulation of double-strand break repair via nonhomologous end joining (6); positive regulation of double-strand break repair via nonhomologous end joining (13)
